ZNF3 (zinc finger protein 3)
Homo sapiens, DoRothEA, low-confidence levels D and E

Confidence scale: A (highest, curated) to E (lowest, predicted from motifs or co-expression)

Confidence E, positive mode of regulation (439):
AMBRA1, CPSF4, GON4L, TRAFD1, TRMO, NGDN, ZNF195, EIF2B1, CHD8, UBE2I, SFMBT1, USP30, C8orf33, ZNF16, DLST, MDC1, TBP, ZNF75A, MED23, MED14, ZNF335, ZC3H10, ARFGAP2, PEX16, VPS33B,
PSMD11, RNF4, NRF1, ZNF398, RNF25, ARMCX5, RSPRY1, ZSCAN29, ZNF57, ZSCAN5A, RFWD3, ALKBH2, MAPK8, RXRB, PSMC6, TMEM222, NUP107, SUPT6H, RMDN3, WDR75, AQR, SLC35B2, WDR55, SART3, NUP54,
YTHDF2, CCAR2, MRPL45, ZNF26, ZNF773, PCYT1A, BRD1, VPS39, SFPQ, ZNF747, SAAL1, NUP50, DHX35, HACL1, LRRC41, CPSF7, POC5, DRG2, NUP85, MED6, NFX1, EIF2B5, ZNF606, RBM39, PNN,
LSG1, ZNF613, IST1, BRPF1, RNPS1, MAML1, EPRS1, SLC24A1, ZNF394, PIGH, RARS1, MED9, TTC19, USP3, CWF19L1, TSEN2, SCAF8, EDC4, GPATCH1, ELAC2, MPHOSPH10, TMED4, TCF25, NSUN2, PSMA3,
ZNF7, FBXO38, ZFP3, PSMD3, ZNF789, NASP, EDRF1, DEDD, TMEM62, IFT88, SUPT16H, PRKAB1, DCAF4, ACTR8, JMJD4, WDR36, TMEM41B, APEX1, RPP38, BUD13, DNAJC11, NKAPD1, GHRL, NUP133, RAD54L2,
NT5C, FASTKD4, IK, PHF12, EOLA1, N4BP1, RBM28, DHX33, ILF3, NFATC2IP, DDX19A, ZBTB49, SECISBP2, C17orf75, ZDHHC24, G3BP1, RMP64, EIF4ENIF1, SUPV3L1, USP39, NCBP2, MCM9, TUBGCP5, ZNF317, RBMX2,
COG3, ZSCAN12, NOL9, PHB2, RNF121, ATP6V0A2, STEEP1, EXOC3, TERF2, TIMM23B, NRDE2, ZNF408, TRIT1, DDX23, ATF6B, CCDC25, VMA22, PIGO, POLE3, ZNF19, CCDC174, PPIL2, SUPT5H, EXOSC8, ZNF77,
NSMCE4A, ASTE1, TOE1, ZBTB24, RBM3, CIAPIN1, NAE1, DNAAF5, ZNF324, ESS2, MTX1, AKAP8, FUS, FAF2, ZSCAN2, ZNF446, EMG1, POLR3F, TUT1, SETD6, PWP1, TRIM13, ZNF300, HARS2, PMPCA,
SF3A3, LANCL2, ZNF619, MRPL49, RBMX, FKBP15, KIN, SPRYD4, TAF6L, CNPY2, GOLGB1, OXA1L, COIL, TTC31, CCT6B, UFD1, ZNF740, ZSWIM5, LAS1L, ZDHHC6, REXO1, ATP13A1, ZSCAN16, ZNF175, UNC50,
TNPO2, GTF3C2, MCCC2, PATJ, MCRS1, RINT1, C18orf21, SNIP1, ITFG2, DHX8, LY6G5B, METTL16, SLC25A17, TENT2, GPATCH3, ZNF629, XAB2, EWSR1, STK16, PRR3, COASY, ZNF596, AP1G1, LSM5, GPN2,
COG1, SUV39H1, KANSL2, ZNF383, PSME3IP1, MAP2K4, KAT5, DPY19L3, VPS52, PRCC, BRD2, COQ8B, PALB2, PROSER1, BRD9, ZNF263, SETDB1, SLC9A8, PCIF1, GID8, DHX38, PAXIP1, ORC5, NOP9, MBD6,
DHX16, PDCD2, CASP2, RPAIN, RPUSD4, YTHDF1, NUP155, COG2, FARSB, ZNF142, CUTC, SENP1, AQP11, WDR33, STX18, SEC23IP, POM121, IDH3B, MAPKAPK5, RIPK1, HMGXB3, NUP214, MBD1, ZKSCAN4, GABPB1,
AVL9, SURF6, ZNF766, TRAPPC13, QRICH1, TJAP1, POLR2B, NONO, PPWD1, MRRF, ERVK3-1, RBBP4, TRMT6, SCO1, CCDC97, ZNF764, RNF31, ZKSCAN2, TRIM39, INTS14, TRIM26, DDX19B, SFSWAP, IPO9, DUSP12,
LSM8, GGNBP2, INO80, SSRP1, DDX20, ZNF200, RPRD1B, COX15, KDM1A, RRP36, POM121C, FBXO4, PARN, DDX42, USF1, CNTD1, RBIS, ZNF324B, ZNF343, POP4, DPH2, ZSCAN25, DNPEP, ZNF212, WDR20,
ZNF256, LETMD1, ISY1, TIMCC, TUBGCP3, ZNF687, SEPSECS, MRPS18C, CSTF2, MIEF1, PIGB, LUC7L2, EXOSC10, TMEM138, QTRT2, PDCD6, VMA12, ANKLE2, SLC66A1, RBM17, KRTCAP2, ZNF350, URM1, CD2BP2, ZNF627,
DIABLO, NPLOC4, DBR1, DHX57, LINS1, ZNF440, PMPCB, C12orf43, LRIG2, PARL, DHX15, PRDM4, NAA35, POLR3C, SMARCD1, POLR3A, ZNF554, TMEM41A, MTPAP, SPPL3, ZNF432, LTO1, R3HCC1L, SCYL3, PI4KB,
ACVR2A, PSMB4, PSMA1, EXOSC2, ENOSF1, CDK5RAP1, PRPF38B, GDAP1, SSBP1, CIAO1, FBXO22, ANKRD49, GORAB, ZKSCAN8, AFG3L2, SAP30BP, PEX1, HNRNPUL2, ZNF707, EXOSC9, RARS2, KHNYN, FUBP3, RRN3, WDR46,
UBIAD1, TOR3A, ZNF12, ZNF530, RAE1, RBM45, ZNF552, EFTUD2, ABT1, AIMP1, WDR74, HSPA14, COQ6, CMTR1
